PMC6262310-Table 5.XLSX-miR-21-5p-TGFBR2 TGFBR2
Homo sapiens, Enrichr library Rummagene kinases

Study: PMC6262310
Set type: gene sets mined from supplementary tables of open-access papers
Resource: https://rummagene.com/

Genes (14):
ACBD5, ADNP, CDH6, CREBRF, CYSLTR1, DNAJC16, FBXO11, HIPK3, JAG1, KAT6A, PAG1, PJA2, RAD21, SATB1
